Organism: Homo sapiens
Source: Harmonizome dataset DisGeNET Gene-Disease Associations
Set type: disease
Association: gene-disease associations curated from genetic association studies
Measurement: genetic association by data aggregation from genome-wide association and other genetic association studies

Genes (16):
- AIM2 (absent in melanoma 2)
- CORO7 (coronin 7)
- CRP (C-reactive protein)
- ELAVL1 (ELAV like RNA binding protein 1)
- FTH1 (ferritin heavy chain 1)
- HMOX1 (heme oxygenase 1)
- HTR4 (5-hydroxytryptamine receptor 4)
- IL10 (interleukin 10)
- IL1B (interleukin 1 beta)
- IL6 (interleukin 6)
- JAK1 (Janus kinase 1)
- MAPKAPK2 (MAPK activated protein kinase 2)
- OPRM1 (opioid receptor mu 1)
- TCF21 (transcription factor 21)
- TLR4 (toll like receptor 4)
- TRPM2 (transient receptor potential cation channel subfamily M member 2)

Set: Postoperative Ileus
Link: https://www.disgenet.org/browser/0/1/0/C0400877
